Gene list: sodium:phosphate symporter activity
Species: Homo sapiens
Database: Harmonizome dataset GO Molecular Function Annotations 2015
Description: Catalysis of the transfer of a solute or solutes from one side of a membrane to the other according to the reaction: Na+(out) + phosphate(out) = Na+(in) + phosphate(in). (Gene Ontology, GO_0005436)
Link: http://amigo.geneontology.org/amigo/term/GO:0005436
Set type: molecular function

Genes (8):
- SLC34A3 (solute carrier family 34 member 3)
- SLC17A4 (solute carrier family 17 member 4)
- SLC20A2 (solute carrier family 20 member 2)
- SLC17A2 (solute carrier family 17 member 2)
- SLC17A7 (solute carrier family 17 member 7)
- SLC20A1 (solute carrier family 20 member 1)
- SLC34A2 (solute carrier family 34 member 2)
- SLC17A3 (solute carrier family 17 member 3)
